Organism: Gallus gallus
Source: Gene Ontology annotations
Aspect: molecular function
Evidence codes: IEA electronic annotation

Genes annotated directly (1):
- ACVR1B (activin A receptor type 1B): enables, IEA

GO term: inhibin binding
Binding to an inhibin monomer, any of the polypeptides that combine to form activin and inhibin dimers.
Identifier: GO:0034711
Synonyms: inhibin monomer binding
Parent terms: is a protein binding
